Gene list: Aneurysm intracranial berry 2
Species: Homo sapiens
Database: Enrichr library Rare Diseases AutoRIF ARCHS4 Predictions
Set type: genes associated with a disease
Resource: https://amp.pharm.mssm.edu/geneshot/

Genes (200):
A1CF, A2M, ABCB4, ABCC2, ABCC6, ABCG5, ABCG8, ACADSB, ACOX2, ACSL4, ACSM5, ACSS3, ADGRG6, ADH6, AGFG2, AGT, AGXT, AHSG, ALB, ALDH4A1, AMBP, ANG, ANGPTL8, APOA2, APOA5,
APOB, APOC1, APOC2, APOC4-APOC2, APOH, APOM, ARHGEF10L, ASGR1, ASGR2, ATRN, BPIFB2, C1R, C1RL, C1S, C2, C2orf72, C3, C4A, C4B, C4BPA, C4B_2, C5, C8A, C8B, CCDC183,
CFB, CFH, CFI, CHRD, COL27A1, CP, CPB2, CPN1, CRLF1, CRYAA, DHRS2, DQX1, DUSP9, EHBP1, EML4, EPAS1, F10, F11, F13B, F2, F5, F7, FABP1, FGA, FGB,
FGFR4, FGG, FGL1, FILIP1L, FMO5, FNDC3B, FREM1, FTCD, G6PC1, GCKR, GJB1, GK, GLUD1, GPC3, GPT2, H6PD, HGD, HGFAC, HLF, HNF4A, HNMT, HP, HPD, HPN, HPR,
HYAL1, IGF2, IGFBP1, IL13RA1, INHBC, ISM2, ITIH1, ITIH2, ITIH3, ITIH4, KANK1, KLB, LAMB2, LRP1, MAN1A1, MAOB, MAT1A, MATN3, MBL2, MBNL3, MLXIPL, MST1, MST1P2, NID1, NKD1,
NOMO1, NOMO2, NOTUM, NR0B2, NR1H4, ORM1, ORM2, ORMDL3, PAH, PCK2, PCSK6, PCYT2, PEG3, PHKA2, PIGZ, PIPOX, PLG, PLOD2, POR, PROC, PRODH2, PROS1, PROZ, PXDC1, RAB17,
RELN, RGN, RNASE4, RP11-404G16.2, RP11-407N17.3, RP11-903H12.5, RPS6KA3, RRBP1, SAA4, SDC2, SEC16B, SEC23A, SELENOP, SEMA4G, SERPINA1, SERPINA11, SERPINA3, SERPINA4, SERPINA5, SERPINA7, SERPINC1, SERPIND1, SERPINF1, SERPINF2, SERPING1,
SLC12A4, SLC13A5, SLC17A2, SLC17A9, SLC22A31, SLC22A7, SLC23A2, SLC2A2, SLC38A3, SLC39A14, SLC5A9, SMLR1, SNTB1, SOAT2, TF, TGFBR2, TGFBR3, TM4SF5, TMEM181, TRIM15, UGT2B10, UGT2B27P, UGT2B7, VTN, VWCE
